Organism: Homo sapiens
Source: Gene Ontology annotations
Aspect: biological process
Evidence codes: IEA electronic annotation; IMP mutant phenotype; ISS sequence or structural similarity

Genes annotated directly (2):
- EMP2 (epithelial membrane protein 2): involved in, ISS; IEA
- TLE6 (TLE family member 6, subcortical maternal complex member): involved in, IMP PMID:26537248

GO term: embryonic process involved in female pregnancy
A reproductive process occurring in the embryo or fetus that allows the embryo or fetus to develop within the mother.
Identifier: GO:0060136
Parent terms: is a multicellular organismal reproductive process; part of female pregnancy; part of embryo development ending in birth or egg hatching
